Gene set: MP_ABNORMAL_B_CELL_DIFFERENTIATION
Species: Mus musculus
Database: MSigDB 2026.2.Mm, Mammalian Phenotype Ontology
Description: atypical production of or inability to produce mature B cells, and/or accumulation of B cell precursors
Exact source: MP:0002144

Members (280):
Abl1, Adgrg3, Aicda, Akap13, Aplf, Ar, Arhgap17, Arid3a, Arid5b, Arpc1b, Atm, Atp11c, Avpr1a, Bach2, Bad, Batf, Bcl10, Bcl11a, Bcl2, Bcl2l11, Bcl3, Bcl6, Birc3, Blnk, Bmal1,
Bmf, Bmi1, Bst1, Btk, Card11, Cbfa2t3, Ccr7, Ccr9, Cd19, Cd22, Cd24a, Cd28, Cd36, Cd37, Cd3e, Cd40lg, Cd69, Cd72, Cd74, Cd79a, Cd79b, Cd81, Cd8b1, Cdh17, Clptm1l,
Clta, Cog6, Cr2, Cttnbp2, Cxcl12, Cxcr2, Cxcr4, Cyld, Cyren, Dbr1, Dck, Dclre1c, Def6, Dlk1, Dock10, Dock2, Dock8, Dsg3, Duoxa2, Ebf1, Elf1, Eps15, Ercc1, Ercc6l2, Erg,
Ern1, Esr1, Esr2, Ets1, Ewsr1, Exo1, Fam72a, Fas, Fbxo7, Fcamr, Fes, Fli1, Flt3, Flt3l, Fnip1, Foxp1, Fzd9, Gcnt1, Gmds, Gnrh1, Gon4l, Gt(ROSA)26Sor, H2ax, Hax1, Hoxc4,
Hsd17b11, Htra2, Icos, Icosl, Ifnb1, Ifng, Ifngr2, Igha, Ighg1, Ighg2c, Ighm, Igkc, Iglc1, Igll1, Ikzf1, Ikzf3, Il2, Il21, Il2rg, Il5ra, Il6, Il7, Il7r, Inpp5d, Irf4,
Irf8, Jak1, Jak3, Kat6a, Kdelr1, Kit, Klhl6, Kmt2a, Kmt2e, Lat, Lig4, Lmbr1l, Lpxn, Lrrc8a, Lta, Ltb, Lyl1, Lyn, Malt1, Map3k14, Mdc1, Mdm2, Mgat2, Mir155, Mre11a,
Ms4a1, Msh2, Msi2, Mtor, Mtss1, Myb, Mzb1, Nfil3, Nfkb1, Nfkb2, Nfkbia, Nfkbid, Nhej1, Niban3, Nlk, Npy1r, Nudcd3, Pax5, Paxx, Pclaf, Pcna, Pdia6, Pepd, Pfas, Pfdn1,
Pgm3, Phc1, Picalm, Pik3ap1, Pik3cd, Pik3r1, Pkn1, Plcg2, Pms2, Polb, Pole3, Pole4, Polg, Poll, Polm, Polq, Pou2af1, Pou2f2, Ppic, Primpol, Prkcd, Prkdc, Ptgs2, Ptpn2, Ptpn22,
Ptpn6, Ptprc, Ptprj, Rad50, Rag1, Rag2, Rarres1, Rassf5, Rev1, Rev3l, Rgs13, Rif1, Rigi, Rnf168, Rnf8, Rragc, Runx1, Ruvbl2, Serpini2, Sesn1, Sfn, Sh2b2, Sh2b3, Sh2d1a, Sh3bp2,
Shld1, Siglecg, Sirt6, Skp2, Smad7, Son, Sox4, Sp3, Spen, Spi1, Spib, Spns2, Sppl2a, St6gal1, Stat6, Sting1, Swap70, Syk, Tac4, Tcf12, Tcf3, Tcf4, Tdp2, Tdrd3, Tet2,
Tle4, Tnf, Tnfrsf11b, Tnfrsf13b, Tnfrsf13c, Tnfsf11, Tnfsf13, Tnfsf13b, Traf2, Traf3, Traf3ip2, Traf6, Trp53, Trp53bp1, Tshr, Twsg1, Ung, Vav1, Vav2, Vpreb1a, Wbp1l, Xrcc5, Xrcc6, Zap70, Zbtb1,
Zbtb7a, Zc3h12a, Zc3h12c, Zeb1, Zfp574
